Transcription factor: HOXA11 (homeobox A11)
Species: Homo sapiens
Database: ChEA3 tissue library, circulatory
Content: genes co-expressed with the factor in samples of this tissue

Co-expressed genes (300):
HOXA10, HOXA6, SHROOM2, HOXA9, TRAF7, PROCR, TAMALIN, MEX3A, HOXD4, PURG, PRICKLE1, NYNRIN, MYRIP, C1orf226, DAB2IP, FAM78A, CCNJL, SLC45A3, WSCD1, TSPAN18, MDFI, AC009336.19, EPHB2, ARAP3, ADAMTS18,
GDPD5, EPHB4, FAM174B, LYL1, FIGNL2, ZNF467, KLHL13, TLE2, ADCY4, HOXA5, RNASE1, JAG2, FAM43A, IGF2BP1, SHC2, NINL, ALDH1A2, SEMA6C, CAVIN2, PBX2, FLI1, NXN, TRIM5, DYRK1B, HOXA7,
GATA3, HOXD8, PIK3C2B, ZNF496, RGS12, SIPA1, BFSP1, C1QTNF5, EMCN, CYYR1, EBF4, MAP3K11, PLPP4, F11R, PRCP, CLEC14A, ORAI2, ZNF358, TIE1, TLE3, ERG, CPNE5, CADM4, WWTR1, GPR162,
HOXB7, WWC3, CDH24, TSPAN11, MTA1, INKA1, ZSCAN16, GBGT1, PRRG2, ZNF521, LATS2, TMCC3, NHSL2, NRP2, ZCCHC3, ADAMTS7P1, BRD3, PACS2, MAML3, TAOK2, NUDT14, CALCRL, PLCG1, C17orf58, SLC5A10,
FCGRT, KIF26A, HHEX, MMRN2, JCAD, HIP1, ADGRG6, MARCKSL1, GPR146, THSD1, KLHL4, NOS3, SHE, CCDC88C, MDK, COL18A1, FRAT1, SOX4, BCAM, RFK, HOXA2, CEP68, REC8, ARVCF, HOXA4,
RGL2, ZMYND8, TCN2, THEM6, FGD5, CMIP, DEAF1, HOMER3, PRR29, LDB2, NPR1, INPP5D, CCM2L, AGBL5, PRKAR1B, EFCC1, CDH5, RAB15, HOXA10-HOXA9, LPCAT2, TBX1, LDB1, GNAI2, VWF, ZFTA,
MKNK2, ST3GAL2, CRIP2, EPAS1, FBLIM1, ELK3, CTBP2, GDF3, CRTAC1, OPRL1, AQP5, EIF3F, PLTP, NFATC1, SELENON, NR2F2, ARRB1, TRIM68, BMP6, DMTN, NARF, CRACDL, ESAM, PECAM1, GIPC3,
MVB12B, SLAIN1, RALGAPA2, ZNF362, NOS1AP, RAMP2, TSPAN9, CABLES1, MANSC1, EFNA4, BMF, NRG3, UBE2R2, ECSCR, KANK3, EEF2, MTMR9LP, MAPRE2, EEF1A1P24, KCTD12, ABI3, RPL13P12, MAGEH1, TSPAN5, NRG1,
HSPA12B, MAP3K3, SNCA, JPH4, DLL1, DEGS2, RP11-183G22.1, NNAT, LINGO1, SLC12A9, NOA1, DDB2, HOXD3, DCHS1, DIPK1B, ZNF711, ADAM15, SHANK3, TMEM25, GATA2, FBXL19, GRIK5, NEIL1, GS1-184P14.2, SPNS2,
BBC3, HAPLN3, PLXNB3, CCNJ, ZNF74, PRICKLE4, GOLGA7B, NOP53, RAB3D, BEND7, USP51, EEF1A1P22, ZSCAN2, MMP15, SH2B3, SOX18, RASIP1, DOCK6, CAND2, ARHGEF15, HIP1R, CPSF1, DHH, CPLX1, SCX,
ICAM2, VWFP1, ZCCHC18, SOX13, CIC, MYCL, CLDN3, VWCE, JUP, REPIN1, MAGED2, FRAT2, PPM1F, TIPE1, EFNB2, SERPINH1P1, B3GNT8, FAM171A2, RPL5P9, RPL29P3, HOXB4, NAXE, CASKIN2, TSPAN15, GRAMD1A,
RPS8, TCF3, EEF1A1P33, SLCO2A1, PRXL2A, SLC29A1, PRKCH, OSBP2, UBN1, AC255361.1, RPL36A-HNRNPH2, HDAC7, FBXL7, LIMD2, SLC25A29, PLAAT3, MID2, ACKR4, EEF1A1P29, XRCC1, PARVB, ST8SIA6, USHBP1, PHF2, RP11-553P9.1
